Organism: Xenopus tropicalis
Source: Alliance of Genome Resources disease annotations
Evidence codes: IEA electronic annotation

Associated genes (1):
- pitx2 (paired like homeodomain 2): implicated via orthology, IEA based on PITX2 (Hsa)

Disease: anterior segment dysgenesis 4
An anterior segment dysgenesis that has material basis in heterozygous mutation in the PITX2 gene on chromosome 4q25.
Identifier: DOID:0080609
Synonyms: ASGD4; IHGA; IRID 2; IRID2; iridogoniodysgenesis type 2; iris hypoplasia with early onset glaucoma, autosomal dominant
Parent terms: is a autosomal dominant disease; is a anterior segment dysgenesis; is a glaucoma; is a Tooth Abnormalities
